CSHL1 (Homo sapiens): relations recorded in curated interaction databases

CSHL1 interacts with CFTR (IntAct) [PMID 35156780]; CSH1 (BioGRID) [PMID 33961781]; CSH2 (BioGRID) [PMID 33961781]; MYC (BioGRID) [PMID 35013218]; MYCN (BioGRID) [PMID 35013218]; UBR4 (IntAct/BioGRID) [PMID 26186194, 28514442].